# chemical compound excretion: increased (myo-inositol)

Organism: Saccharomyces cerevisiae S288C
Source: Saccharomyces Genome Database phenotype annotations

Genes whose perturbation gives this phenotype (1):
- CDS1 (phosphatidate cytidylyltransferase): null, classical genetics PMID:8910557

Parent terms: is a chemical compound excretion: increased
